# epidermodysplasia verruciformis

Organism: Homo sapiens
Source: Alliance of Genome Resources disease annotations
Evidence codes: IAGP association of genotype and phenotype

A primary immunodeficiency disease that is characterized by increased susceptibility to infection with specific human papillomavirus (HPV) genotypes, usually beta-HPV strains, and to the oncogenic potential of some of them, mainly HPV5 and HPV8. Affected individuals develop disseminated flat wart-like and pityriasis versicolor-like cutaneous lesions in childhood or adolescence. Associated with a high risk of carcinoma and has symptom lesions on the body.

Associated genes (3):
- CIB1 (calcium and integrin binding 1): implicated, IAGP
- TMC8 (transmembrane channel like 8): implicated, IAGP
- TMC6 (transmembrane channel like 6): implicated, IAGP

Further genes annotated to more specific terms (2):
IL7, RHOH

Identifier: DOID:13777
Synonyms: EV; Lewandowsky Lutz disease; Lewandowsky-Lutz syndrome; Lutz-Lewandowsky epidermodysplasia verruciformis
Parent terms: is a autosomal recessive disease; is a skin papilloma; is a primary immunodeficiency disease
Child terms with annotated genes: immunodeficiency 129 (1); immunodeficiency 130 with HPV-related verrucosis (1)
